# Lymphatic endothelial cells in Lung

Organism: Homo sapiens
Source: Enrichr library Descartes Cell Types and Tissue 2021
Set type: marker genes of a cell type
Resource: https://descartes.brotmanbaty.org/bbi/human-gene-expression-during-development/

Genes (63):
ABCA4, ACKR5, ACSM2B, ADAMTS4, C6orf141, CASP12, CCL14, CCL21, CH25H, CMKLR2, CTHRC1, CYP2AC1P, DAND5, FLT4, FOXC2, FZD10, GALNT15, GGT5, GJC2, GJD3, GLRA4, GNG12-AS1, HAPLN3, HOXD-AS2, HOXD10,
HOXD3, HOXD4, HOXD9, KCNIP1, KLHL4, KRT222, LINC00636, LINC03122, LOX, LRCOL1, LRRC15, LRRC70, LRRN4CL, MSMP, NETO1, NRP2, NTS, P4HA3, PARD6G, PGM5P1, PGM5P2, PHF24, PLIN5, POU4F1, PPFIBP1,
PRR5L, PTX3, RAB11FIP5, RELN, SLC27A3, SLC30A3, SLC5A1, SNORD118, STAB2, TSPEAR, UNC5A, Y RNA, ZP2
